GOMF_RIBOSOMAL_LARGE_SUBUNIT_BINDING
Mus musculus, MSigDB 2026.2.Mm, GO molecular function

ribosomal large subunit binding

Exact source: GO:0043023

Members (25):
Cpeb2, Cpsf6, Dhx33, Eif1a, Eif6, Gtpbp10, Gtpbp6, Ltn1, Malsu1, Mpv17l2, Mrm2, Mrrf, Mterf4, Mtg2, Mtres1, Mtrfr, Ndufab1, Nemf, Nmd3, Npm1, Nsun4, Ola1, Rbm3, Smim26, Zfp574
